Organism: Homo sapiens
Source: DSigDB
Evidence: ChEMBL activity

Targets (5):
- ABCC8 (ATP binding cassette subfamily C member 8)
- CYP3A4 (cytochrome P450 family 3 subfamily A member 4): AC50 10000.0 nM; Potency 10000.0 nM
- HSD17B10 (hydroxysteroid 17-beta dehydrogenase 10): Potency 12589.3 nM
- KCNJ11 (potassium inwardly rectifying channel subfamily J member 11)
- KDM4E (lysine demethylase 4E): Potency 7943.3 nM

Compound: Gliquidone
